Organism: Mus musculus
Source: CellMarker 2.0
Tissue: Nodulus
Condition: normal

Marker genes (1):
- Galntl6 (UDP-N-acetyl-alpha-D-galactosamine:polypeptide N-acetylgalactosaminyltransferase-like 6): experiment (PMID 34616064)

Cell type: Golgi cell, Nodulus
Cell Ontology: CL:0000119
Papers: A transcriptomic atlas of mouse cerebellar cortex comprehensively defines cell types. Nature 2021 (PMID 34616064)
